Organism: Homo sapiens
Source: Enrichr library Rare Diseases AutoRIF ARCHS4 Predictions
Set type: genes associated with a disease
Resource: https://amp.pharm.mssm.edu/geneshot/

Genes (200):
ABT1, AK2, ALG3, ANAPC11, APRT, ATIC, ATP5F1B, ATP5MC1, ATP5MF, ATP5PB, ATRAID, AURKAIP1, AURKB, BANF1, BUD23, C1QBP, CCT3, CCT5, CCT7, CD3D, CDC123, CDC20, CDC45, CDT1, CENPN,
CHCHD2, CKS1B, CNFN, COA3, COX4I1, COX6A1, COX8A, CRNN, CSNK2B, DDOST, DDX39A, DRG1, DTYMK, EIF3D, EIF3G, EIF3I, EIF4EBP1, EIF5A, EIF6, EOLA2, ESPL1, FANCI, FARSA, FASTKD4, GART,
GHITM, GPATCH4, HAX1, HINT1, HSD17B10, IFRD2, ILF2, IMP4, IMPDH2, KARS1, KIF22, KLK13, KRT13, KRT78, LAS1L, LDHB, LSM4, LSM7, LYPD2, MCM2, MCM3, MCM4, MCM5, MCM7, MDH2,
MIF, MRPL13, MRPL16, MRPL20, MRPL27, MRPL28, MRPL37, MRPL38, MRPL40, MRPL51, MRPS18A, MRPS34, MRPS7, MRTO4, MUC21, MUC22, MUC7, MYBBP1A, NCAPD2, NDUFA13, NDUFAB1, NDUFB8, NDUFS5, NDUFV1, NDUFV2,
NHP2, NME1, NME2, NOP10, NOP16, NOP2, NUDT5, NUP205, NUP210, NUTF2, PA2G4, PARK7, PARP1, PHB1, POLD2, POLR2H, POLR2I, PPIA, PPIH, PPP1CA, PRELID1, PSMA1, PSMA2, PSMA4, PSMA6,
PSMA7, PSMB1, PSMB2, PSMB3, PSMB5, PSMB6, PSMB7, PSMC2, PSMC3, PSMC5, PSMD13, PSMD8, RAN, RANBP1, RCC1, RHCG, RNASEH2A, RPL18, RPL18A, RPL29, RPL36, RPL8, RPS10, RPS15, RPS2P5,
RPS3, RPS5, RPTN, RRP7A, RSL1D1, RUVBL1, RUVBL2, SCAMP3, SDHB, SERF2, SIVA1, SLC25A5, SNRNP40, SNRPA, SNRPA1, SNRPB, SNRPC, SNRPD2, SNRPD3, SNRPG, SNU13, SPINK5, SPINK7, SPRR2A, SPRR3,
SSBP1, STOML2, STRA13, TECR, TGM3, THAP7, THOC3, TIMM10, TIMM23, TMEM147, TOMM5, TOMM6, TRAP1, TRBC2, TRBV9, TRDJ3, TRMT112, TUFM, UBE2L3, UBL7, VPS25, WDR18, WDR4, WDR77, XRCC6

Set: Navajo neurohepatopathy
